Organism: Homo sapiens
Source: LncTarD

Positively regulated targets (2):
- PRC1 (protein regulator of cytokinesis 1): Nasopharynx carcinoma, ceRNA(miR-194-3p), cell migration(+);cell invasion(+);cell proliferation(+);apoptosis process(-); PMID 30993702
- HDAC4 (histone deacetylase 4): Ovarian cancer, ceRNA(miR-545-3p), cell proliferation(+);cell migration(+);cell invasion(+);apoptosis process(-);tumor growth(+); PMID 33099316

Regulator (lncRNA or gene): PTPRG-AS1 (PTPRG antisense RNA 1)
